Organism: Homo sapiens
Source: Human Phenotype Ontology gene annotations

Genes with this phenotype in their diseases (2):
- EIF4A3 (eukaryotic translation initiation factor 4A3): Richieri Costa-Pereira syndrome (ORPHA:3102, occasional); Richieri Costa-Pereira syndrome (OMIM:268305)
- SCARF2 (scavenger receptor class F member 2): Van den Ende-Gupta syndrome (ORPHA:2460, occasional)

Phenotype: Abnormal aryepiglottic fold morphology
An abnormality of the aryepiglottic fold.
Identifier: HP:0008744
Synonyms: Abnormal aryepiglottic folds; Abnormality of the aryepiglottic fold
Parent terms: is a Abnormal larynx morphology
